Organism: Rattus norvegicus
Source: miEAA, GO Annotations indirect mature

microRNAs (83):
- rno-let-7a-5p
- rno-let-7b-5p
- rno-let-7c-5p
- rno-let-7d-3p
- rno-let-7d-5p
- rno-let-7i-5p
- rno-miR-1-3p
- rno-miR-101a-3p
- rno-miR-107-3p
- rno-miR-124-3p
- rno-miR-128-3p
- rno-miR-129-5p
- rno-miR-132-3p
- rno-miR-133a-3p
- rno-miR-133a-5p
- rno-miR-133b-3p
- rno-miR-135a-5p
- rno-miR-138-5p
- rno-miR-140-5p
- rno-miR-144-3p
- rno-miR-145-5p
- rno-miR-146a-5p
- rno-miR-146b-5p
- rno-miR-150-5p
- rno-miR-17-5p
- rno-miR-181a-5p
- rno-miR-181c-5p
- rno-miR-182
- rno-miR-185-5p
- rno-miR-18a-5p
- rno-miR-190a-5p
- rno-miR-193b-3p
- rno-miR-195-5p
- rno-miR-199a-5p
- rno-miR-200a-3p
- rno-miR-203a-3p
- rno-miR-206-3p
- rno-miR-208a-3p
- rno-miR-208b-3p
- rno-miR-21-3p
- rno-miR-21-5p
- rno-miR-212-3p
- rno-miR-214-3p
- rno-miR-216a-5p
- rno-miR-223-3p
- rno-miR-24-3p
- rno-miR-26a-5p
- rno-miR-26b-5p
- rno-miR-27a-3p
- rno-miR-27a-5p
- rno-miR-27b-3p
- rno-miR-290
- rno-miR-29a-3p
- rno-miR-29b-3p
- rno-miR-30a-5p
- rno-miR-30b-5p
- rno-miR-30c-1-3p
- rno-miR-30c-5p
- rno-miR-320-3p
- rno-miR-322-5p
- rno-miR-331-3p
- rno-miR-344b-1-3p
- rno-miR-34a-3p
- rno-miR-34a-5p
- rno-miR-350
- rno-miR-351-5p
- rno-miR-378a-3p
- rno-miR-378a-5p
- rno-miR-382-5p
- rno-miR-384-5p
- rno-miR-433-3p
- rno-miR-494-3p
- rno-miR-499-5p
- rno-miR-503-5p
- rno-miR-652-3p
- rno-miR-7a-5p
- rno-miR-7b
- rno-miR-92a-3p
- rno-miR-93-5p
- rno-miR-96-5p
- rno-miR-98-5p
- rno-miR-99a-5p
- rno-miR-9a-5p

microRNA set: positive regulation of gene expression (GO:0010628)
